odontogenesis of dentin-containing tooth
Homo sapiens, Harmonizome dataset GO Biological Process Annotations 2023

The process whose specific outcome is the progression of a dentin-containing tooth over time, from its formation to the mature structure. A dentin-containing tooth is a hard, bony organ borne on the jaw or other bone of a vertebrate, and is composed mainly of dentin, a dense calcified substance, covered by a layer of enamel. (Gene Ontology, GO_0042475)

Link: http://amigo.geneontology.org/amigo/term/GO_0042475
Set type: biological process
Association: gene-biological process associations from curated gene annotations
Measurement: association by literature curation

Genes (15):
- ANKRD11 (ankyrin repeat domain 11)
- ROGDI (rogdi atypical leucine zipper)
- GLI2 (GLI family zinc finger 2)
- TBX1 (T-box transcription factor 1)
- MSX1 (msh homeobox 1)
- AMELX (amelogenin X-linked)
- EDA (ectodysplasin A)
- BMP2 (bone morphogenetic protein 2)
- WNT6 (Wnt family member 6)
- AMTN (amelotin)
- SCN5A (sodium voltage-gated channel alpha subunit 5)
- HDAC1 (histone deacetylase 1)
- ODAM (odontogenic, ameloblast associated)
- HDAC2 (histone deacetylase 2)
- FOXC1 (forkhead box C1)
